Organism: Homo sapiens
Source: miEAA, miRTarBase mature

microRNAs (20):
hsa-miR-1180-3p, hsa-miR-1225-3p, hsa-miR-1233-3p, hsa-miR-1272, hsa-miR-3177-5p, hsa-miR-3650, hsa-miR-3682-3p, hsa-miR-4455, hsa-miR-4497, hsa-miR-451b, hsa-miR-4664-3p, hsa-miR-4731-3p, hsa-miR-4801, hsa-miR-512-5p, hsa-miR-526b-5p, hsa-miR-545-3p, hsa-miR-574-5p, hsa-miR-580-5p, hsa-miR-6807-5p, hsa-miR-6867-5p

microRNA set: FAM83C
